Organism: Homo sapiens
Source: Rat Genome Database disease ontology annotations
Evidence codes: IAGP association of genotype and phenotype; ISS sequence or structural similarity

Genes annotated directly (28):
- ACTA1 (actin alpha 1, skeletal muscle): IAGP from ClinVar PMID:25741868
- ALG14 (ALG14 UDP-N-acetylglucosaminyltransferase subunit): IAGP from ClinVar PMID:16199547
- ASCC3 (activating signal cointegrator 1 complex subunit 3): IAGP from ClinVar PMID:25741868
- CACNA1S (calcium voltage-gated channel subunit alpha1 S): IAGP from ClinVar PMID:25741868
- CBS (cystathionine beta-synthase): IAGP from ClinVar PMID:10363126
- CHRNA1 (cholinergic receptor nicotinic alpha 1 subunit): IAGP from ClinVar PMID:22406191
- CLCN1 (chloride voltage-gated channel 1): IAGP from ClinVar PMID:10051520; IAGP from ClinVar PMID:10430417; IAGP from ClinVar PMID:10508236; 11 more
- COL6A6 (collagen type VI alpha 6 chain): IAGP from ClinVar PMID:25741868
- DNA2 (DNA replication helicase/nuclease 2): IAGP from ClinVar PMID:25741868
- FXR1 (FMR1 autosomal homolog 1): IAGP from ClinVar PMID:25741868
- INPP5K (inositol polyphosphate-5-phosphatase K): IAGP from ClinVar PMID:25741868
- JPH1 (junctophilin 1): IAGP from ClinVar PMID:25741868
- KANSL1 (KAT8 regulatory NSL complex subunit 1): IAGP from ClinVar PMID:24056718
- LDB3 (LIM domain binding 3): ISS from MouseDO
- MYH7 (myosin heavy chain 7): IAGP from ClinVar PMID:17576681; IAGP from ClinVar PMID:24033266
- MYO15B (myosin XVB): IAGP from ClinVar PMID:25741868
- MYPN (myopalladin): IAGP from ClinVar PMID:16199547
- OCRL (OCRL inositol polyphosphate-5-phosphatase): IAGP from ClinVar PMID:25741868
- RYR1 (ryanodine receptor 1): IAGP from ClinVar PMID:10097181; IAGP from ClinVar PMID:17033962; IAGP from ClinVar PMID:22473935; 2 more
- SCN4A (sodium voltage-gated channel alpha subunit 4): IAGP from ClinVar PMID:25741868
- SELENON (selenoprotein N): IAGP from ClinVar PMID:25741868
- SRPK3 (SRSF protein kinase 3): IAGP from ClinVar PMID:25741868
- STAC3 (SH3 and cysteine rich domain 3): IAGP from ClinVar PMID:23626854
- TNNT3 (troponin T3, fast skeletal type): IAGP from ClinVar PMID:25741868
- TPM3 (tropomyosin 3): IAGP from ClinVar PMID:12467750
- TRPV4 (transient receptor potential cation channel subfamily V member 4): IAGP from ClinVar PMID:28492532
- TTN (titin): IAGP from ClinVar; IAGP from ClinVar PMID:25741868
- UBE3A (ubiquitin protein ligase E3A): IAGP from ClinVar PMID:25212744

Genes annotated directly: IAGP from ClinVar (5):
- ALG13 (ALG13 UDP-N-acetylglucosaminyltransferase subunit)
- COL6A2 (collagen type VI alpha 2 chain)
- COL6A3 (collagen type VI alpha 3 chain)
- MTRR (5-methyltetrahydrofolate-homocysteine methyltransferase reductase)
- USP9X (ubiquitin specific peptidase 9 X-linked)

Further genes annotated to more specific terms (104):
- ACTN2 (actinin alpha 2)
- ANKRD1 (ankyrin repeat domain 1)
- ASCC1 (activating signal cointegrator 1 complex subunit 1)
- ATP13A4 (ATPase 13A4)
- BAG3 (BAG cochaperone 3)
- BICD2 (BICD cargo adaptor 2)
- BIN1 (bridging integrator 1)
- CAPN3 (calpain 3)
- CASR (calcium sensing receptor)
- CAV3 (caveolin 3)
- CBL (Cbl proto-oncogene)
- CCDC78 (coiled-coil domain containing 78)
- CFL2 (cofilin 2)
- CHCHD10 (coiled-coil-helix-coiled-coil-helix domain containing 10)
- CHRND (cholinergic receptor nicotinic delta subunit)
- CNTN1 (contactin 1)
- COL4A1 (collagen type IV alpha 1 chain)
- CRYAB (crystallin alpha B)
- CYB5R3 (cytochrome b5 reductase 3)
- CYP1B1 (cytochrome P450 family 1 subfamily B member 1)
- DES (desmin)
- DNAJB4 (DnaJ heat shock protein family (Hsp40) member B4)
- DNM2 (dynamin 2)
- DNMT1 (DNA methyltransferase 1)
- DST (dystonin)
- FARS2 (phenylalanyl-tRNA synthetase 2, mitochondrial)
- FHL1 (four and a half LIM domains 1)
- FLNA (filamin A)
- FLNB (filamin B)
- FLNB-AS1 (FLNB antisense RNA 1)
- FLNC (filamin C)
- FLNC-AS1 (FLNC antisense RNA 1)
- GANAB (glucosidase II alpha subunit)
- GH-LCR
- GTF3C5 (general transcription factor IIIC subunit 5)
- GYG1 (glycogenin 1)
- HACD1 (3-hydroxyacyl-CoA dehydratase 1)
- HMGCS1 (3-hydroxy-3-methylglutaryl-CoA synthase 1)
- HSPB8 (heat shock protein family B (small) member 8)
- KBTBD13 (kelch repeat and BTB domain containing 13)
- KLHL31 (kelch like family member 31)
- KLHL40 (kelch like family member 40)
- KLHL41 (kelch like family member 41)
- KY (kyphoscoliosis peptidase)
- LAMA2 (laminin subunit alpha 2)
- LMOD3 (leiomodin 3)
- LOC126806420
- LOC126806421
- LOC126806422
- LOC126806423
- LOC126806424
- LOC126806425
- LOC126806426
- LOC126806427
- LOC126806428
- LOC126806429
- LOC126806430
- LOC126806431
- LOC126806432
- LOC126861897
- LOC126862902
- LOC129935183
- LOC129935184
- LOC129935185
- MAP3K20 (mitogen-activated protein kinase kinase kinase 20)
- MEFV (MEFV innate immunity regulator, pyrin)
- MEGF10 (multiple EGF like domains 10)
- MHRT (myosin heavy chain associated RNA transcript)
- MIR208B (microRNA 208b)
- MTM1 (myotubularin 1)
- MTMR14 (myotubularin related protein 14)
- MVK (mevalonate kinase)
- MYBPC1 (myosin binding protein C1)
- MYF6 (myogenic factor 6)
- MYH2 (myosin heavy chain 2)
- MYHAS (myosin heavy chain gene cluster antisense RNA)
- MYL1 (myosin light chain 1)
- MYL2 (myosin light chain 2)
- MYO18B (myosin XVIIIB)
- MYOD1 (myogenic differentiation 1)
- MYOT (myotilin)
- NEB (nebulin)
- ORAI1 (ORAI calcium release-activated calcium modulator 1)
- PACSIN3 (protein kinase C and casein kinase substrate in neurons 3)
- PAX7 (paired box 7)
- PLN (phospholamban)
- POLE (DNA polymerase epsilon, catalytic subunit)
- PYROXD1 (pyridine nucleotide-disulphide oxidoreductase domain 1)
- RIF1 (replication timing regulatory factor 1)
- RYR3 (ryanodine receptor 3)
- SCN11A (sodium voltage-gated channel alpha subunit 11)
- SFTPC (surfactant protein C)
- SPEG (striated muscle enriched protein kinase)
- STIM1 (stromal interaction molecule 1)
- SVIL (supervillin)
- SYNE1 (spectrin repeat containing nuclear envelope protein 1)
- TNNC2 (troponin C2, fast skeletal type)
- TNNT1 (troponin T1, slow skeletal type)
- TOR1AIP1 (torsin 1A interacting protein 1)
- TPM2 (tropomyosin 2)
- TRIP4 (thyroid hormone receptor interactor 4)
- TTN-AS1 (TTN antisense RNA 1)
- TUBA4A (tubulin alpha 4a)
- UNC45B (unc-45 myosin chaperone B)

Disease: congenital myopathy
A myopathy that is characterized by hypotonia and weakness, usually present from birth.
Identifier: DOID:0081337
Synonyms: Batten Turner congenital myopathy
Parent terms: is a myopathy
Child terms with annotated genes: congenital myopathy 13 (1); congenital myopathy 25 (1); congenital myopathy 26 (1); congenital myopathy 27 (1); congenital myopathy 28 (1); congenital myopathy 29 (1); Compton-North congenital myopathy (1); congenital myopathy 4A (8); congenital myopathy 6 (2); congenital myopathy 1B (3); congenital myopathy 2B (1); congenital myopathy 2C (1); congenital myopathy 5 (18); congenital myopathy 8 (1); congenital myopathy 9A (1); congenital myopathy 9B (1); congenital myopathy 10B (1); congenital myopathy 14 (1); congenital myopathy 15 (1); congenital myopathy 16 (1); congenital myopathy 17 (1); congenital myopathy 18 (1); congenital myopathy 19 (1); congenital myopathy 20 (1); congenital myopathy 21 (1); congenital myopathy 22A (1); congenital myopathy 22B (2); congenital myopathy 4B (2); congenital myopathy 23 (1); hyaline body myopathy (4); congenital myopathy 10A (1); myotonia congenita (4); nemaline myopathy (18); congenital myopathy 1A (8); congenital structural myopathy (73); Congenital Myopathy 11 (1)
